Abnormal Mammary Gland Growth During Lactation MP:0006270
Mus musculus, Enrichr library MGI Mammalian Phenotype Level 4 2024

Set type: genes associated with a phenotype
Resource: http://www.informatics.jax.org/

Genes (23):
Bsx, Dgat1, Slc30a2, Erbb3, Igfbp7, Mrtfa, Bhlha15, Oxt, Stat5a, Plg, Mfge8, Csf1, Skil, Oas2, Lbh, Crebrf, Mybl1, Neurl1a, Esr2, Rln1, Ccnd1, Xdh, Slc30a4
